cytoplasmic side of mitochondrial outer membrane
Schizosaccharomyces pombe, Gene Ontology annotations

The leaflet of the mitochondrial outer membrane that faces the cytoplasm, including any protein embedded in, attached to, or peripherally associated with it.

Identifier: GO:0032473
Synonyms: cytosolic side of mitochondrial outer membrane; external leaflet of mitochondrial outer membrane; external side of mitochondrial outer membrane
Parent terms: is a cytoplasmic side of membrane; part of mitochondrial outer membrane
Aspect: cellular component
Evidence codes: EXP inferred from experiment; IBA biological aspect of ancestor; IC inferred by curator; IDA direct assay; ISO sequence orthology; ISS sequence or structural similarity; NAS non-traceable author statement; TAS traceable author statement

Genes annotated directly (16):
- SPOM_SPBC11C11.06C (uncharacterized protein): is active in, ISO
- fis1 (protein Fis1): is active in, TAS PMID:37590302
- hxk2 (hexokinase 2): is active in, IC; IBA
- sen34 (tRNA-splicing endonuclease catalytic subunit Sen34): is active in, IDA PMID:30228203
- num1 (dynein-anchoring factor Num1): is active in, IDA (existence overlaps meiotic cell cycle phase) PMID:30649994
- sen54 (tRNA-splicing endonuclease subunit Sen54): is active in, IDA PMID:30228203
- dml1 (GTPase dml1): is active in, NAS
- mdv1 (CCR4-Not complex subunit Caf4/Mdv1): is active in, ISO
- sen2 (tRNA-splicing endonuclease catalytic subunit Sen2): is active in, IDA PMID:30228203
- hxk1 (hexokinase 1): is active in, IC; IBA
- SPOM_SPAC12B10.01C (ubiquitin-protein ligase E3): is active in, EXP PMID:38272226
- pth2 (aminoacyl-tRNA hydrolase): is active in, ISS
- pfk1 (6-phosphofructokinase): is active in, ISS
- xdj1 (DNAJ protein Xdj1): is active in, NAS
- emr1 (ermes regulator Emr1): is active in, IDA PMID:33483504
- ubp11 (ubiquitin hydrolase Ubp11): is active in, ISO

Genes annotated directly: is active in, IC (5):
- cdc48 (AAA family ATPase CDC48)
- mmb1 (mitochondrial microtubule binder Mmb1)
- npl4 (ubiquitin ligase complex subunit Npl4)
- pgc1 (glycerophosphoryl diester phosphodiesterase)
- vms1 (protein Vms1)
